Gene set: PROL1
Species: Homo sapiens
Database: Harmonizome dataset NURSA Protein-Protein Interactions
Description: proline rich, lacrimal 1. This gene encodes a member of the proline-rich protein family. The encoded protein has multiple proposed functions, including roles in pain suppression, penile erection, and protection of the eye surface. The QRFSR pentapeptide, known as opiorphin, is derived from the N-terminal of this protein. Opiorphin inhibits the enkephalin-inactivating peptidases neprilysin and aminopeptidase N, and this activity is thought to reduce sensitivity to painful stimuli by effecting enkephalin-related activation of opioid-dependent pathways. Opiorphin may also act as an anti-depressant. Alternative splicing results in multiple transcript variants. [provided by RefSeq, Nov 2014] (NCBI Entrez Gene Database, 58503)
Link: http://www.ncbi.nlm.nih.gov/gene/58503
Set type: interacting protein
Association: protein-protein associations by co-occurrence of proteins in complexes recovered using IP-MS
Measurement: protein complex by immuno-precipitation followed by mass spectrometry

Genes (3):
CEP152 TANC2 RBPMS
